Phenotype: increased cellular acetate level
Species: Schizosaccharomyces pombe
Database: PomBase single-locus phenotype annotations
Description: A cell phenotype observed in the vegetative growth phase of the life cycle in which the amount of acetate measured in a cell is higher than normal.
Identifier: FYPO:0003382
Synonyms: increased cellular acetate level during vegetative growth
Parent terms: is a increased level of substance in cell during vegetative growth

Genes whose perturbation gives this phenotype (1):
- coq8 (protein kinase COQ8): coq8delta (deletion, Substance quantification) PMID:21818608
